chromosome organization involved in meiotic cell cycle
Gallus gallus, Gene Ontology annotations

A process of chromosome organization that is involved in a meiotic cell cycle.

Identifier: GO:0070192
Synonyms: chromosome organisation involved in meiosis; meiotic chromosome organization
Parent terms: is a chromosome organization; is a meiotic cell cycle process
Child terms with annotated genes: homologous chromosome pairing at meiosis (25); synaptonemal complex assembly (10); meiotic chromosome condensation (3); meiotic telomere clustering (5)
Aspect: biological process
Evidence codes: IBA biological aspect of ancestor; IEA electronic annotation

Genes annotated directly (4):
- RAD51 (RAD51 recombinase): involved in, IBA
- DMC1 (DNA meiotic recombinase 1): involved in, IBA
- RAD50 (RAD50 double strand break repair protein): involved in, IBA
- MEIOC (meiosis specific with coiled-coil domain): involved in, IEA

Further genes annotated to more specific terms (27):
A0A8V0XL70, A0A8V0XNL9, A0A8V0ZMC9, C1orf146, CCDC36, FANCD2, FBXO47, HORMAD1, HORMAD2, MAJIN, MEI4, MND1, NAIF1, NCAPD2, NCAPD3, NCAPH2, PSMC3IP, RNF212, SHOC1, SPATA22, SUN1, SYCE2, SYCE3, SYCP1, TERB1,
TEX11, TRIP13
